Organism: Homo sapiens
Source: Harmonizome dataset CTD Gene-Chemical Interactions
Set type: chemical
Association: gene-chemical associations by manual literature curation
Measurement: association by literature curation

Genes (11):
RB1, NOS2, KCNH2, AHR, VLDLR, ESR1, HSPA1A, CASP3, IL1B, PGR, ELN

Gene list: monorden
Link: http://ctdbase.org/detail.go?type=chem&acc=C035359
